# pattern specification involved in metanephros development

Organism: Mus musculus
Source: Gene Ontology annotations
Aspect: biological process
Evidence codes: IMP mutant phenotype

Any developmental process that results in the creation of defined areas or spaces within the metanephros to which cells respond and eventually are instructed to differentiate.

Genes annotated directly (2):
- Foxd1 (forkhead box D1): involved in, IMP PMID:15634693
- Osr1 (odd-skipped related transcription factor 1): involved in, IMP PMID:18835385

Further genes annotated to more specific terms (2):
- Irx1 (Iroquois homeobox 1)
- Irx2 (Iroquois homeobox 2)

Identifier: GO:0072268
Synonyms: metanephros pattern specification
Parent terms: is a pattern specification process; part of metanephros development
Child terms with annotated genes: metanephric capsule specification (1); proximal/distal pattern formation involved in metanephric nephron development (2)
